Organism: Homo sapiens
Source: DisGeNET, all sources
Class: Disease or Syndrome

Score below 0.1, mostly text-mined (67):
- MTHFR (methylenetetrahydrofolate reductase)
- KCTD1 (potassium channel tetramerization domain containing 1)
- HLA-DRB1 (major histocompatibility complex, class II, DR beta 1)
- PMEL (premelanosome protein)
- STIL (STIL centriolar assembly protein)
- ANO1 (anoctamin 1)
- PDXP (pyridoxal phosphatase)
- ATP7B (ATPase copper transporting beta)
- CCND1 (cyclin D1)
- CAT (catalase)
- CDX2 (caudal type homeobox 2)
- CEACAM5 (CEA cell adhesion molecule 5)
- CEACAM3 (CEA cell adhesion molecule 3)
- CEACAM7 (CEA cell adhesion molecule 7)
- CISH (cytokine inducible SH2 containing protein)
- CYBA (cytochrome b-245 alpha chain)
- ERBB2 (erb-b2 receptor tyrosine kinase 2)
- HLA-B (major histocompatibility complex, class I, B)
- HLA-C (major histocompatibility complex, class I, C)
- HLA-DQB1 (major histocompatibility complex, class II, DQ beta 1)
- IDH1 (isocitrate dehydrogenase (NADP(+)) 1)
- IDH2 (isocitrate dehydrogenase (NADP(+)) 2)
- IGF1 (insulin like growth factor 1)
- IGF2 (insulin like growth factor 2)
- IL1RN (interleukin 1 receptor antagonist)
- IL10 (interleukin 10)
- KDR (kinase insert domain receptor)
- KIR2DL2 (killer cell immunoglobulin like receptor, two Ig domains and long cytoplasmic tail 2)
- KIR2DL3 (killer cell immunoglobulin like receptor, two Ig domains and long cytoplasmic tail 3)
- KRAS (KRas proto-oncogene, GTPase)
- MEST (mesoderm specific transcript)
- MUC2 (mucin 2, oligomeric mucus/gel-forming)
- MUC5AC (mucin 5AC, oligomeric mucus/gel-forming)
- NOTCH1 (notch receptor 1)
- NRAS (NRAS proto-oncogene, GTPase)
- PAX1 (paired box 1)
- PDCD1 (programmed cell death 1)
- PIK3CA (phosphatidylinositol-4,5-bisphosphate 3-kinase catalytic subunit alpha)
- PSG2 (pregnancy specific beta-1-glycoprotein 2)
- PTPN3 (protein tyrosine phosphatase non-receptor type 3)
- SPARC (secreted protein acidic and cysteine rich)
- ADAM17 (ADAM metallopeptidase domain 17)
- TFAP2A (transcription factor AP-2 alpha)
- TNF (tumor necrosis factor)
- TP53 (tumor protein p53)
- NSD2 (nuclear receptor binding SET domain protein 2)
- TFPI2 (tissue factor pathway inhibitor 2)
- BAP1 (BRCA1 associated deubiquitinase 1)
- GEMIN2 (gem nuclear organelle associated protein 2)
- PPFIBP2 (PPFIB scaffold protein 2)
- NUMB (NUMB endocytic adaptor protein)
- PROM1 (prominin 1)
- SCAF11 (SR-related CTD associated factor 11)
- NHERF2 (NHERF family PDZ scaffold protein 2)
- ZEB2 (zinc finger E-box binding homeobox 2)
- LPCAT3 (lysophosphatidylcholine acyltransferase 3)
- NES (nestin)
- CKAP4 (cytoskeleton associated protein 4)
- CD274 (CD274 molecule)
- COXFA4L3 (cytochrome c oxidase associated subunit FA4L3)
- WDR20 (WD repeat domain 20)
- RBM45 (RNA binding motif protein 45)
- COMMD1 (copper metabolism domain containing 1)
- MIR21 (microRNA 21)
- MIR29A (microRNA 29a)
- MIR590 (microRNA 590)
- CCR2 (C-C motif chemokine receptor 2)

Disease: Indian childhood cirrhosis
UMLS: C0268074
